Organism: Homo sapiens
Source: Enrichr library UK Biobank GWAS v1
Set type: genes mapped to variants associated with a trait
Resource: https://www.ukbiobank.ac.uk/tag/gwas/

Genes (9):
- ADGRL2 (adhesion G protein-coupled receptor L2)
- CDH18 (cadherin 18)
- CFAP300 (cilia and flagella associated protein 300)
- EYS (EGF-like photoreceptor maintenance factor)
- LSM5 (LSM5 homolog, U6 small nuclear RNA and mRNA degradation associated)
- LZTS1 (leucine zipper tumor suppressor 1)
- NKAIN2 (sodium/potassium transporting ATPase interacting 2)
- RABAC1 (Rab acceptor 1)
- ZNF608 (zinc finger protein 608)

Set: Home other urban area scotland 20118 12
